cell migration in diencephalon
Danio rerio, FishEnrichr library Phenotype GeneRIF Predicted zscore

Set type: genes predicted for the term from their co-expression with genes already linked to it

Genes (77):
- tfap2a (transcription factor AP-2 alpha)
- vsx2 (visual system homeobox 2)
- tmsb4x (thymosin beta 4 X-linked)
- tox (thymocyte selection-associated high mobility group box)
- dlx1a (distal-less homeobox 1a)
- sox2 (SRY-box transcription factor 2)
- fgfr2 (fibroblast growth factor receptor 2)
- bhlhe22 (basic helix-loop-helix family, member e22)
- evx2 (even-skipped homeobox 2)
- fus (FUS DNA/RNA binding protein)
- dcaf7 (ddb1 and cul4 associated factor 7)
- s1pr1 (sphingosine-1-phosphate receptor 1)
- shox (shox homeobox)
- vsx1 (visual system homeobox 1 homolog, chx10-like)
- nr2f1a (nuclear receptor subfamily 2, group F, member 1a)
- rps19 (ribosomal protein S19)
- tbx2a (T-box transcription factor 2a)
- slc1a2b (solute carrier family 1 member 2b)
- alcama (activated leukocyte cell adhesion molecule a)
- otpa (orthopedia homeobox a)
- col18a1a (collagen type XVIII alpha 1 chain a)
- ascl1b (achaete-scute family bHLH transcription factor 1b)
- ascl1a (achaete-scute family bHLH transcription factor 1a)
- gap43 (growth associated protein 43)
- gsk3ba (glycogen synthase kinase 3 beta, genome duplicate a)
- lfng (LFNG O-fucosylpeptide 3-beta-N-acetylglucosaminyltransferase)
- cdon (cell adhesion associated, oncogene regulated)
- ptmaa (prothymosin alpha a)
- cdkn1ca (cyclin dependent kinase inhibitor 1Ca)
- cdh2 (cadherin 2, type 1, N-cadherin (neuronal))
- rpl22 (ribosomal protein L22)
- dbx1b (developing brain homeobox 1b)
- ewsr1a (EWS RNA binding protein 1a)
- nr2f2 (nuclear receptor subfamily 2, group F, member 2)
- epha4a (eph receptor A4a)
- mdka (midkine a)
- mab21l1 (mab-21-like 1)
- dld (deltaD)
- pax6a (paired box 6a)
- gbx2 (gastrulation brain homeobox 2)
- col4a5 (collagen type IV alpha 5 chain)
- ptmab (prothymosin alpha b)
- six3b (SIX homeobox 3b)
- nr2e1 (nuclear receptor subfamily 2, group E, member 1)
- fezf2 (FEZ family zinc finger 2)
- hmx1 (H6 family homeobox 1)
- gja1b (gap junction protein alpha 1b)
- notch3 (notch receptor 3)
- pou3f2b (POU class 3 homeobox 2b)
- irx4a (iroquois homeobox 4a)
- pax6b (paired box 6b)
- otx2b (orthodenticle homeobox 2b)
- cyp26c1 (cytochrome P450 family 26 subfamily C member 1)
- six6b (SIX homeobox 6b)
- ntn1b (netrin 1b)
- dla (deltaA)
- col4a6 (collagen, type IV, alpha 6)
- rpl36 (ribosomal protein L36)
- dlx5a (distal-less homeobox 5a)
- zeb1b (zinc finger E-box binding homeobox 1b)
- boc (BOC cell adhesion associated, oncogene regulated)
- nkx6-1 (NK6 homeobox 1)
- en2a (engrailed homeobox 2a)
- nkx6-2 (NK6 homeobox 2)
- ccndx (cyclin Dx)
- slc6a5 (solute carrier family 6 member 5)
- prdm12b (PR domain containing 12b)
- pitx3 (paired-like homeodomain 3)
- hoxd4a (homeobox D4a)
- zeb2a (zinc finger E-box binding homeobox 2a)
- otpb (orthopedia homeobox b)
- meis1b (Meis homeobox 1 b)
- jam3b (junctional adhesion molecule 3b)
- isl1a (ISL LIM homeobox 1a)
- sp9 (sp9 transcription factor)
- isl2a (ISL LIM homeobox 2a)
- tnnt3a (troponin T type 3a (skeletal, fast))
